Organism: Mus musculus
Source: miEAA, GO Annotations indirect mature

microRNAs (26):
mmu-miR-125a-5p, mmu-miR-129-5p, mmu-miR-136-5p, mmu-miR-146a-5p, mmu-miR-149-5p, mmu-miR-181a-5p, mmu-miR-187-3p, mmu-miR-1897-5p, mmu-miR-19b-3p, mmu-miR-223-3p, mmu-miR-24-3p, mmu-miR-26a-5p, mmu-miR-28b, mmu-miR-28c, mmu-miR-3057-5p, mmu-miR-3098-3p, mmu-miR-30e-5p, mmu-miR-346-5p, mmu-miR-34a-5p, mmu-miR-34b-5p, mmu-miR-362-5p, mmu-miR-425-5p, mmu-miR-5130, mmu-miR-683, mmu-miR-7b-5p,
mmu-miR-9-5p

microRNA set: neuroinflammatory response (GO:0150076)
